SOX2 (SRY-box transcription factor 2)
Homo sapiens, LncTarD

Positively regulated targets (3):
- PVT1 (Pvt1 oncogene): Breast cancer, transcriptional regulation, cell growth(+);cell invasion(+); PMID 28882595
- COMETT (cytosolic oncogenic antisense to MET transcript): Papillary thyroid carcinoma, transcriptional regulation, cell invasion(+);cell growth(+);apoptosis process(-); PMID 31590919
- MIAT (myocardial infarction associated transcript): Esophagus squamous cell carcinoma, transcriptional regulation, cell proliferation(+);cell cycle(+);cell migration(+);cell invasion(+);; PMID 31943174
